Organism: Canis lupus familiaris
Source: Gene Ontology annotations
Aspect: biological process
Evidence codes: IEA electronic annotation

Genes annotated directly (1):
- VPS13C (vacuolar protein sorting 13 homolog C): involved in, IEA

GO term: negative regulation of type 2 mitophagy
Any process that stops, prevents or reduces the frequency, rate or extent of type 2 mitophagy.
Identifier: GO:1905090
Synonyms: negative regulation of Park2-mediated stimulation of mitophagy in response to mitochondrial depolarization; negative regulation of parkin-mediated stimulation of mitophagy in response to mitochondrial depolarization; negative regulation of PRKN-mediated stimulation of mitophagy in response to mitochondrial depolarization
Parent terms: is a negative regulation of mitophagy; is a regulation of type 2 mitophagy
Regulates: negatively regulates type 2 mitophagy
